Organism: Rattus norvegicus
Source: Rat Genome Database disease ontology annotations
Evidence codes: ISO sequence orthology

Genes annotated directly (1):
- Adam17 (ADAM metallopeptidase domain 17): ISO from ClinVar; ISO from OMIM

Disease: hypotrichosis 16
An autosomal dominant disorder characterized by generalized hypotrichosis, particularly in male patients. Caused by heterozygous mutation in the ADAM17 gene on chromosome 2p25.
Identifier: DOID:9009424
Synonyms: HYPT16
Parent terms: is a hypotrichosis
